Organism: Bos taurus
Source: Gene Ontology annotations
Aspect: molecular function
Evidence codes: IEA electronic annotation

Genes annotated directly (3):
- BLM (BLM RecQ like helicase): enables, IEA
- RECQL (RecQ like helicase): enables, IEA
- RECQL4 (RecQ like helicase 4): enables, IEA

Further genes annotated to more specific terms (4):
SMARCAL1, TP53, ZRANB3, RAD54L

GO term: DNA/DNA annealing activity
An activity that facilitates the formation of a complementary double-stranded DNA molecule.
Identifier: GO:1990814
Synonyms: DNA reannealing activity
Parent terms: is a single-stranded DNA binding; is a catalytic activity, acting on DNA; is a annealing activity
Child terms with annotated genes: ATP-dependent DNA/DNA annealing activity (4)
